Organism: Mus musculus
Source: miEAA, GO Annotations indirect mature

microRNAs (1):
- mmu-miR-425-5p

microRNA set: regulation of oxygen metabolic process (GO:2000374)
